HP_ASPIRATION
Homo sapiens, MSigDB 2026.2.Hs, Human Phenotype Ontology

Aspiration. Inspiration of a foreign object into the airway. [https://orcid.org/0000-0002-0736-9199]

Exact source: HP:0002835

Members (50):
ADGRG1, ADNP, AK2, ARV1, ATP1A2, ATP1A3, ATXN8, ATXN8OS, BORCS8, CACNA1A, CCT3, CREBBP, DCX, DHX16, DOLK, DST, EP300, FBXO28, FOXG1, GLRA1, GM2A, GNB2, GPHN, GRB10, GRM7,
HEXA, ITPR3, KDM6B, LAMA2, LRP12, MATR3, MID1, MT-TL2, NAA10, NDC1, PI4KA, PIGA, POLR1A, RFC4, RHOBTB2, SCN2A, SEC31A, SLC1A3, SLC2A1, SPOUT1, SRPX2, TG, UGGT1, WAS, WSB2
